CDF3 (AT3G47500) (part 1 of 3)
Arabidopsis thaliana, AGRIS AtRegNet

DAP-seq targets, PMID 27203113 (6325):
3BETAHSD/D1, 3BETAHSD/D2, 4CL1, 4CL5, 4CL8, A/N-InvC, A/N-InvD, AACT1, AAE13, AAE15, AAE17, AAE3, AAP1, AAP3, AAP5, AAP7, AAR3, AARE, ABA2, ABCA1, ABCA9, ABCB1, ABCB11, ABCB12, ABCB13,
ABCB15, ABCB19, ABCB2, ABCB21, ABCB22, ABCB25, ABCB28, ABCB6, ABCB9, ABCC1, ABCC12, ABCC13, ABCC2, ABCC3, ABCC4, ABCC5, ABCD1, ABCF1, ABCG1, ABCG11, ABCG18, ABCG22, ABCG24, ABCG25, ABCG3,
ABCG34, ABCG39, ABCG41, ABCG5, ABCI14, ABCI20, ABF4, ABI1, ABIL2, ABO1, ABO3, ABO5, ABS2, ACA10, ACA2, ACA4, ACA8, ACBP1, ACD1, ACD6, ACHT3, ACHT4, ACHT5, ACL, ACLA-1,
ACLB-1, ACO1, ACO2, ACO3, ACR10, ACR4, ACR7, ACR8, ACS6, ACS7, ACT12, ACT7, ACT8, ACT9, ADAP, ADF5, ADG1, ADK1, ADK2, ADNT1, ADR1, ADS1, ADS2, ADSS, ADT4,
AFP2, AFP3, AGAL2, AGD2, AGD4, AGD6, AGD9, AGF2, AGG2, AGG3, AGL15, AGL16, AGL17, AGL23, AGL28, AGL34, AGL42, AGL46, AGL55, AGL6, AGL62, AGL66, AGL71, AGL77, AGL79,
AGL8, AGL90, AGL91, AGO10, AGO3, AGP10, AGP21, AGP24, AGP25, AGP27, AGP31, AGP4, AHBP-1B, AHL18, AHL22, AHP3, AIF1, AIL5, AIM1, AIR3, AIRP2, AK-HSDH II, AL1, AL6, ALD1,
ALDH2B4, ALDH2B7, ALDH3H1, ALE1, ALL1, ALMT9, ALPHA DOX2, alpha-ADR, ALPHA-VPE, AMT1;2, ANAC026, ANK, ANL2, ANTR2, AO, AOP2, AP2, APC3, APC8, APE1, APK3, APL4, APM1, APO1, APR1,
APRL6, APRR2, APRR6, APS2, APT2, APT3, APT4, APY2, AR401, ARA12, ARA6, ARABIDILLO-2, ARAC5, ARC5, AREB3, ARF10, ARF16, ARF17, ARF19, ARF3, ARF4, ARF9, ARFA1B, ARFB1A, ARGAH1,
ARI12, ARI5, ARI9, ARIA, ARK2, ARK3, ARL2, ARO1, ARO4, ARP1, ARR6, ArRABA1h, AS1, ASA1, ASD2, ASF1B, ASG4, ASHH4, ASL1, ASL15, ASML2, ASP2, ASPG1, AST56, AT-HSFB2B,
AT-P4H-1, At17.1, AT1G01080, AT1G01115, AT1G01150, AT1G01320, AT1G01390, AT1G01453, AT1G01570, AT1G01840, AT1G02020, AT1G02074, AT1G02080, AT1G02110, AT1G02260, AT1G02360, AT1G02391, AT1G02460, AT1G02490, AT1G02650, AT1G02660, AT1G02710, AT1G02750, AT1G02890, AT1G03040,
AT1G03280, AT1G03350, AT1G03590, AT1G03720, AT1G03820, AT1G04000, AT1G04030, AT1G04140, AT1G04330, AT1G04425, AT1G04430, AT1G04480, AT1G04670, AT1G04684, AT1G04880, AT1G04985, AT1G04990, AT1G05030, AT1G05060, AT1G05140, AT1G05205, AT1G05380, AT1G05520, AT1G05675, AT1G05710,
AT1G05785, AT1G05805, AT1G05920, AT1G05950, AT1G06020, AT1G06060, AT1G06137, AT1G06149, AT1G06200, AT1G06340, AT1G06360, AT1G06420, AT1G06450, AT1G06550, AT1G06590, AT1G06810, AT1G06840, AT1G06890, AT1G06930, AT1G07030, AT1G07070, AT1G07100, AT1G07200, AT1G07210, AT1G07220,
AT1G07300, AT1G07470, AT1G07520, AT1G07550, AT1G07650, AT1G07710, AT1G07750, AT1G07985, AT1G07990, AT1G08050, AT1G08165, AT1G08270, AT1G08315, AT1G08590, AT1G08800, AT1G09040, AT1G09170, AT1G09200, AT1G09250, AT1G09320, AT1G09400, AT1G09410, AT1G09580, AT1G09730, AT1G09812,
AT1G09920, AT1G10020, AT1G10120, AT1G10220, AT1G10300, AT1G10385, AT1G10390, AT1G10410, AT1G10640, AT1G10652, AT1G10690, AT1G10750, AT1G10820, AT1G10850, AT1G10890, AT1G10900, AT1G11030, AT1G11090, AT1G11120, AT1G11125, AT1G11160, AT1G11170, AT1G11175, AT1G11185, AT1G11210,
AT1G11220, AT1G11370, AT1G11380, AT1G11670, AT1G11700, AT1G11710, AT1G11820, AT1G11915, AT1G11925, AT1G11930, AT1G11940, AT1G11950, AT1G11960, AT1G12015, AT1G12050, AT1G12070, AT1G12100, AT1G12120, AT1G12180, AT1G12190, AT1G12250, AT1G12380, AT1G12500, AT1G12630, AT1G12720,
AT1G12790, AT1G13310, AT1G13340, AT1G13370, AT1G13380, AT1G13390, AT1G13485, AT1G13605, AT1G13670, AT1G13920, AT1G13940, AT1G14040, AT1G14180, AT1G14210, AT1G14250, AT1G14460, AT1G14480, AT1G14518, AT1G14590, AT1G14600, AT1G14630, AT1G14686, AT1G14910, AT1G14990, AT1G15015,
AT1G15090, AT1G15130, AT1G15160, AT1G15190, AT1G15330, AT1G15430, AT1G15450, AT1G15560, AT1G15670, AT1G15740, AT1G15760, AT1G15840, AT1G16170, AT1G16220, AT1G16310, AT1G16500, AT1G16520, AT1G16550, AT1G16640, AT1G16680, AT1G16750, AT1G16770, AT1G16790, AT1G16960, AT1G17340,
AT1G17345, AT1G17430, AT1G17495, AT1G17500, AT1G17665, AT1G17744, AT1G17780, AT1G17910, AT1G18000, AT1G18070, AT1G18090, AT1G18130, AT1G18210, AT1G18270, AT1G18410, AT1G18460, AT1G18470, AT1G18610, AT1G18660, AT1G18720, AT1G18810, AT1G19000, AT1G19010, AT1G19025, AT1G19160,
AT1G19230, AT1G19430, AT1G19480, AT1G19500, AT1G19600, AT1G19835, AT1G19840, AT1G20220, AT1G20280, AT1G20400, AT1G20530, AT1G20540, AT1G20640, AT1G20735, AT1G20760, AT1G20800, AT1G20820, AT1G20823, AT1G20910, AT1G21000, AT1G21065, AT1G21090, AT1G21140, AT1G21320, AT1G21350,
AT1G21475, AT1G21520, AT1G21530, AT1G21560, AT1G21660, AT1G21738, AT1G21810, AT1G21830, AT1G21835, AT1G22010, AT1G22060, AT1G22065, AT1G22160, AT1G22180, AT1G22230, AT1G22290, AT1G22440, AT1G22490, AT1G22520, AT1G22570, AT1G22600, AT1G22700, AT1G23040, AT1G23070, AT1G23074,
AT1G23130, AT1G23170, AT1G23201, AT1G23340, AT1G23390, AT1G23440, AT1G23510, AT1G23700, AT1G23770, AT1G23790, AT1G23910, AT1G23940, AT1G23960, AT1G23980, AT1G24095, AT1G24160, AT1G24200, AT1G24210, AT1G24212, AT1G24320, AT1G24350, AT1G24388, AT1G24420, AT1G24560, AT1G24580,
AT1G24650, AT1G24735, AT1G24792, AT1G25230, AT1G25240, AT1G25300, AT1G25320, AT1G25390, AT1G25472, AT1G25500, AT1G25530, AT1G25570, AT1G26190, AT1G26290, AT1G26610, AT1G26680, AT1G26720, AT1G26730, AT1G26762, AT1G26790, AT1G26930, AT1G26940, AT1G27008, AT1G27050, AT1G27135,
AT1G27150, AT1G27180, AT1G27190, AT1G27200, AT1G27210, AT1G27250, AT1G27300, AT1G27350, AT1G27385, AT1G27570, AT1G27620, AT1G27640, AT1G27660, AT1G27900, AT1G27921, AT1G28002, AT1G28007, AT1G28070, AT1G28080, AT1G28100, AT1G28180, AT1G28190, AT1G28305, AT1G28306, AT1G28390,
AT1G28400, AT1G28630, AT1G28740, AT1G28920, AT1G29080, AT1G29160, AT1G29190, AT1G29240, AT1G29290, AT1G29320, AT1G29560, AT1G29620, AT1G29650, AT1G29660, AT1G29730, AT1G29740, AT1G29850, AT1G29950, AT1G29965, AT1G30016, AT1G30060, AT1G30080, AT1G30280, AT1G30320, AT1G30340,
AT1G30350, AT1G30430, AT1G30660, AT1G30740, AT1G30820, AT1G30925, AT1G31050, AT1G31210, AT1G31220, AT1G31245, AT1G31250, AT1G31310, AT1G31319, AT1G31355, AT1G31370, AT1G31380, AT1G31490, AT1G31772, AT1G31850, AT1G31935, AT1G31940, AT1G31990, AT1G32020, AT1G32110, AT1G32172,
AT1G32190, AT1G32520, AT1G32570, AT1G32650, AT1G32720, AT1G32740, AT1G32820, AT1G32928, AT1G32930, AT1G33070, AT1G33080, AT1G33110, AT1G33250, AT1G33260, AT1G33300, AT1G33330, AT1G33440, AT1G33450, AT1G33475, AT1G33530, AT1G33607, AT1G33680, AT1G33740, AT1G33785, AT1G33910,
AT1G33930, AT1G34042, AT1G34050, AT1G34160, AT1G34400, AT1G34405, AT1G34560, AT1G34575, AT1G34590, AT1G34660, AT1G34740, AT1G34750, AT1G34904, AT1G35143, AT1G35146, AT1G35170, AT1G35200, AT1G35270, AT1G35350, AT1G35370, AT1G35535, AT1G35537, AT1G35600, AT1G35660, AT1G35745,
AT1G35780, AT1G35840, AT1G35900, AT1G35960, AT1G36010, AT1G36020, AT1G36030, AT1G36060, AT1G36070, AT1G36110, AT1G36190, AT1G36260, AT1G36280, AT1G36406, AT1G36420, AT1G36450, AT1G36485, AT1G36510, AT1G36580, AT1G36640, AT1G36650, AT1G36660, AT1G36700, AT1G36730, AT1G36732,
AT1G36740, AT1G36750, AT1G36880, AT1G36890, AT1G36910, AT1G36920, AT1G36922, AT1G36933, AT1G36942, AT1G36950, AT1G36960, AT1G37037, AT1G37057, AT1G37113, AT1G37120, AT1G38140, AT1G41840, AT1G41855, AT1G42200, AT1G42310, AT1G42350, AT1G42385, AT1G42390, AT1G42420, AT1G42430,
AT1G42460, AT1G42520, AT1G42650, AT1G42700, AT1G42852, AT1G42924, AT1G42980, AT1G43000, AT1G43040, AT1G43120, AT1G43150, AT1G43270, AT1G43300, AT1G43310, AT1G43330, AT1G43387, AT1G43502, AT1G43624, AT1G43665, AT1G43666, AT1G43675, AT1G43723, AT1G43730, AT1G43763, AT1G43770,
AT1G43997, AT1G44020, AT1G44120, AT1G44160, AT1G44191, AT1G44542, AT1G44608, AT1G44740, AT1G44840, AT1G44890, AT1G44990, AT1G45010, AT1G45140, AT1G45160, AT1G45180, AT1G45207, AT1G45332, AT1G46192, AT1G46552, AT1G47330, AT1G47340, AT1G47360, AT1G47370, AT1G47405, AT1G47460,
AT1G47465, AT1G47520, AT1G47530, AT1G47578, AT1G47625, AT1G47655, AT1G47670, AT1G47765, AT1G47770, AT1G47780, AT1G47860, AT1G47900, AT1G48080, AT1G48090, AT1G48210, AT1G48220, AT1G48290, AT1G48530, AT1G48590, AT1G48598, AT1G48610, AT1G48730, AT1G48745, AT1G48750, AT1G48870,
AT1G48900, AT1G48980, AT1G49050, AT1G49090, AT1G49110, AT1G49200, AT1G49230, AT1G49260, AT1G49310, AT1G49370, AT1G49470, AT1G49475, AT1G49560, AT1G49590, AT1G49610, AT1G49800, AT1G49830, AT1G49850, AT1G49930, AT1G49960, AT1G50100, AT1G50325, AT1G50380, AT1G50390, AT1G50450,
AT1G50570, AT1G50660, AT1G50732, AT1G50970, AT1G51050, AT1G51080, AT1G51172, AT1G51175, AT1G51200, AT1G51340, AT1G51355, AT1G51400, AT1G51520, AT1G51750, AT1G51830, AT1G51870, AT1G51970, AT1G51980, AT1G52110, AT1G52140, AT1G52190, AT1G52320, AT1G52350, AT1G52560, AT1G52600,
AT1G52610, AT1G52700, AT1G52710, AT1G52820, AT1G52825, AT1G53023, AT1G53039, AT1G53120, AT1G53163, AT1G53190, AT1G53210, AT1G53330, AT1G53410, AT1G53430, AT1G53560, AT1G53625, AT1G53635, AT1G53640, AT1G53980, AT1G54095, AT1G54120, AT1G54240, AT1G54310, AT1G54410, AT1G54460,
AT1G54700, AT1G54820, AT1G54840, AT1G54905, AT1G54955, AT1G55100, AT1G55200, AT1G55210, AT1G55360, AT1G55475, AT1G55550, AT1G55590, AT1G55750, AT1G55800, AT1G55840, AT1G55960, AT1G55964, AT1G56140, AT1G56210, AT1G56390, AT1G56418, AT1G56460, AT1G56500, AT1G56553, AT1G56620,
AT1G56630, AT1G56640, AT1G56660, AT1G56670, AT1G56700, AT1G57550, AT1G57610, AT1G57650, AT1G57690, AT1G57710, AT1G57760, AT1G57765, AT1G57790, AT1G57860, AT1G57980, AT1G58007, AT1G58025, AT1G58037, AT1G58090, AT1G58110, AT1G58130, AT1G58242, AT1G58248, AT1G58265, AT1G58590,
AT1G59453, AT1G59535, AT1G59550, AT1G59740, AT1G59780, AT1G59885, AT1G60060, AT1G60070, AT1G60095, AT1G60160, AT1G60310, AT1G60330, AT1G60670, AT1G61050, AT1G61065, AT1G61090, AT1G61097, AT1G61105, AT1G61165, AT1G61240, AT1G61255, AT1G61350, AT1G61360, AT1G61390, AT1G61600,
AT1G61620, AT1G61650, AT1G61667, AT1G61730, AT1G61740, AT1G61750, AT1G61760, AT1G61840, AT1G61890, AT1G61920, AT1G61980, AT1G62030, AT1G62045, AT1G62250, AT1G62301, AT1G62305, AT1G62310, AT1G62420, AT1G62480, AT1G62520, AT1G62690, AT1G62766, AT1G62850, AT1G62870, AT1G62880,
AT1G63010, AT1G63200, AT1G63230, AT1G63295, AT1G63410, AT1G63420, AT1G63480, AT1G63490, AT1G63730, AT1G63740, AT1G63810, AT1G63820, AT1G63835, AT1G63850, AT1G63870, AT1G63920, AT1G63950, AT1G63960, AT1G64180, AT1G64235, AT1G64290, AT1G64355, AT1G64385, AT1G64450, AT1G64540,
AT1G64610, AT1G64625, AT1G64700, AT1G64760, AT1G64870, AT1G64890, AT1G64920, AT1G65030, AT1G65032, AT1G65050, AT1G65150, AT1G65481, AT1G65780, AT1G65810, AT1G66100, AT1G66235, AT1G66250, AT1G66360, AT1G66650, AT1G66855, AT1G66860, AT1G67060, AT1G67120, AT1G67340, AT1G67480,
AT1G67580, AT1G67660, AT1G67700, AT1G67720, AT1G67800, AT1G67820, AT1G67865, AT1G67870, AT1G67910, AT1G67950, AT1G68080, AT1G68140, AT1G68220, AT1G68230, AT1G68238, AT1G68250, AT1G68330, AT1G68340, AT1G68350, AT1G68380, AT1G68390, AT1G68400, AT1G68430, AT1G68490, AT1G68500,
AT1G68552, AT1G68580, AT1G68670, AT1G68710, AT1G68810, AT1G68820, AT1G68905, AT1G68920, AT1G68970, AT1G69030, AT1G69110, AT1G69140, AT1G69170, AT1G69250, AT1G69252, AT1G69300, AT1G69400, AT1G69420, AT1G69570, AT1G69572, AT1G69580, AT1G69760, AT1G69790, AT1G69825, AT1G69860,
AT1G69900, AT1G69910, AT1G69990, AT1G70040, AT1G70080, AT1G70130, AT1G70220, AT1G70280, AT1G70380, AT1G70390, AT1G70420, AT1G70470, AT1G70505, AT1G70518, AT1G70550, AT1G70640, AT1G70740, AT1G70750, AT1G70780, AT1G70782, AT1G70790, AT1G70870, AT1G70944, AT1G70990, AT1G71070,
AT1G71110, AT1G71240, AT1G71360, AT1G71695, AT1G71700, AT1G71710, AT1G71760, AT1G71870, AT1G71900, AT1G72010, AT1G72070, AT1G72190, AT1G72200, AT1G72210, AT1G72220, AT1G72340, AT1G72416, AT1G72490, AT1G72570, AT1G72580, AT1G72690, AT1G72720, AT1G72800, AT1G72810, AT1G72870,
AT1G72960, AT1G73020, AT1G73066, AT1G73200, AT1G73390, AT1G73440, AT1G73530, AT1G73580, AT1G73660, AT1G73850, AT1G73875, AT1G73890, AT1G74010, AT1G74055, AT1G74320, AT1G74440, AT1G74458, AT1G74630, AT1G74680, AT1G74730, AT1G74750, AT1G74940, AT1G75060, AT1G75200, AT1G75230,
AT1G75388, AT1G75394, AT1G75400, AT1G75510, AT1G75580, AT1G75610, AT1G75620, AT1G75710, AT1G75717, AT1G75730, AT1G75760, AT1G75770, AT1G75800, AT1G75810, AT1G75890, AT1G75891, AT1G75900, AT1G75920, AT1G76010, AT1G76110, AT1G76190, AT1G76250, AT1G76270, AT1G76280, AT1G76405,
AT1G76580, AT1G76600, AT1G76620, AT1G76660, AT1G76728, AT1G76800, AT1G76870, AT1G76880, AT1G76892, AT1G76910, AT1G76954, AT1G76994, AT1G77020, AT1G77060, AT1G77145, AT1G77150, AT1G77250, AT1G77290, AT1G77460, AT1G77480, AT1G77540, AT1G77610, AT1G77640, AT1G77655, AT1G77682,
AT1G77750, AT1G77765, AT1G77840, AT1G77855, AT1G77890, AT1G77910, AT1G77930, AT1G77940, AT1G77992, AT1G78010, AT1G78060, AT1G78095, AT1G78110, AT1G78140, AT1G78170, AT1G78200, AT1G78250, AT1G78265, AT1G78450, AT1G78480, AT1G78500, AT1G78810, AT1G78820, AT1G78865, AT1G78890,
AT1G79070, AT1G79120, AT1G79150, AT1G79170, AT1G79190, AT1G79240, AT1G79420, AT1G79470, AT1G79520, AT1G79630, AT1G79640, AT1G79720, AT1G80020, AT1G80060, AT1G80120, AT1G80200, AT1G80220, AT1G80360, AT1G80510, AT1G80610, AT1G80620, AT1G80640, AT1G80690, AT1G80810, AT1G80831,
AT2G01010, AT2G01023, AT2G01060, AT2G01080, AT2G01130, AT2G01210, AT2G01310, AT2G01372, AT2G01422, AT2G01560, AT2G01580, AT2G01710, AT2G01800, AT2G01900, AT2G01913, AT2G01970, AT2G01990, AT2G02050, AT2G02060, AT2G02061, AT2G02103, AT2G02190, AT2G02210, AT2G02430, AT2G02490,
AT2G02620, AT2G02630, AT2G02640, AT2G02650, AT2G02680, AT2G02700, AT2G02795, AT2G02830, AT2G02880, AT2G02900, AT2G03110, AT2G03240, AT2G03250, AT2G03291, AT2G03350, AT2G03420, AT2G03470, AT2G03490, AT2G03500, AT2G03570, AT2G03740, AT2G03790, AT2G03810, AT2G03930, AT2G03932,
AT2G03933, AT2G04036, AT2G04047, AT2G04070, AT2G04115, AT2G04210, AT2G04220, AT2G04305, AT2G04360, AT2G04470, AT2G04675, AT2G04680, AT2G04700, AT2G04750, AT2G04770, AT2G04795, AT2G04820, AT2G04870, AT2G04925, AT2G05030, AT2G05050, AT2G05087, AT2G05150, AT2G05294, AT2G05360,
AT2G05540, AT2G05550, AT2G05560, AT2G05580, AT2G05600, AT2G05632, AT2G05760, AT2G05810, AT2G05820, AT2G05910, AT2G05920, AT2G05980, AT2G06020, AT2G06080, AT2G06140, AT2G06165, AT2G06235, AT2G06280, AT2G06410, AT2G06450, AT2G06500, AT2G06750, AT2G06760, AT2G06770, AT2G06822,
AT2G06880, AT2G06950, AT2G06980, AT2G06985, AT2G07042, AT2G07090, AT2G07100, AT2G07150, AT2G07160, AT2G07170, AT2G07270, AT2G07280, AT2G07420, AT2G07510, AT2G07520, AT2G07521, AT2G07540, AT2G07550, AT2G07580, AT2G07704, AT2G07711, AT2G07742, AT2G07791, AT2G07835, AT2G08986,
AT2G09820, AT2G10020, AT2G10226, AT2G10300, AT2G10405, AT2G10420, AT2G10537, AT2G10550, AT2G10590, AT2G10611, AT2G10614, AT2G10620, AT2G10760, AT2G10802, AT2G10970, AT2G10975, AT2G10990, AT2G11005, AT2G11010, AT2G11030, AT2G11040, AT2G11135, AT2G11150, AT2G11165, AT2G11220,
AT2G11320, AT2G11345, AT2G11350, AT2G11600, AT2G11820, AT2G11880, AT2G12330, AT2G12410, AT2G12450, AT2G12500, AT2G12510, AT2G12520, AT2G12557, AT2G12640, AT2G12760, AT2G12770, AT2G12780, AT2G12910, AT2G13000, AT2G13115, AT2G13170, AT2G13300, AT2G13363, AT2G13463, AT2G13470,
AT2G13590, AT2G13706, AT2G13840, AT2G13851, AT2G13900, AT2G13975, AT2G13990, AT2G14060, AT2G14070, AT2G14110, AT2G14180, AT2G14190, AT2G14200, AT2G14270, AT2G14280, AT2G14290, AT2G14420, AT2G14440, AT2G14510, AT2G14520, AT2G14600, AT2G14660, AT2G14690, AT2G14700, AT2G14730,
AT2G14793, AT2G14840, AT2G14843, AT2G14860, AT2G14900, AT2G14940, AT2G14950, AT2G15010, AT2G15020, AT2G15025, AT2G15045, AT2G15100, AT2G15160, AT2G15170, AT2G15240, AT2G15250, AT2G15270, AT2G15318, AT2G15330, AT2G15360, AT2G15410, AT2G15420, AT2G15440, AT2G15500, AT2G15590,
AT2G15720, AT2G15730, AT2G15800, AT2G15830, AT2G15840, AT2G15870, AT2G16200, AT2G16225, AT2G16270, AT2G16405, AT2G16460, AT2G16535, AT2G16580, AT2G16592, AT2G16670, AT2G16680, AT2G16710, AT2G16730, AT2G16881, AT2G16900, AT2G16980, AT2G16990, AT2G17055, AT2G17110, AT2G17115,
AT2G17150, AT2G17305, AT2G17320, AT2G17460, AT2G17540, AT2G17723, AT2G17740, AT2G17880, AT2G17970, AT2G17990, AT2G18070, AT2G18140, AT2G18150, AT2G18162, AT2G18180, AT2G18196, AT2G18220, AT2G18410, AT2G18480, AT2G18540, AT2G18570, AT2G18590, AT2G18630, AT2G18770, AT2G18780,
AT2G18876, AT2G18890, AT2G18969, AT2G19120, AT2G19150, AT2G19160, AT2G19200, AT2G19210, AT2G19240, AT2G19290, AT2G19420, AT2G19440, AT2G19460, AT2G19530, AT2G19540, AT2G19572, AT2G19582, AT2G19700, AT2G19806, AT2G19825, AT2G19850, AT2G19940, AT2G20060, AT2G20100, AT2G20298,
AT2G20320, AT2G20330, AT2G20350, AT2G20515, AT2G20597, AT2G20613, AT2G20620, AT2G20723, AT2G20816, AT2G20820, AT2G21180, AT2G21188, AT2G21195, AT2G21210, AT2G21220, AT2G21310, AT2G21340, AT2G21460, AT2G21510, AT2G21680, AT2G21860, AT2G21905, AT2G22050, AT2G22180, AT2G22210,
AT2G22345, AT2G22426, AT2G22460, AT2G22482, AT2G22620, AT2G22690, AT2G22730, AT2G22750, AT2G22760, AT2G22795, AT2G22805, AT2G22941, AT2G23300, AT2G23330, AT2G23440, AT2G23680, AT2G23690, AT2G23700, AT2G23710, AT2G23720, AT2G23780, AT2G23790, AT2G23940, AT2G23950, AT2G23960,
AT2G24030, AT2G24140, AT2G24230, AT2G24255, AT2G24280, AT2G24330, AT2G24420, AT2G24440, AT2G24513, AT2G24696, AT2G24700, AT2G24735, AT2G25070, AT2G25120, AT2G25190, AT2G25220, AT2G25460, AT2G25480, AT2G25482, AT2G25530, AT2G25605, AT2G25650, AT2G25670, AT2G25770, AT2G25790,
AT2G25910, AT2G25920, AT2G25970, AT2G26030, AT2G26230, AT2G26340, AT2G26380, AT2G26450, AT2G26455, AT2G26470, AT2G26490, AT2G26520, AT2G26695, AT2G26730, AT2G26790, AT2G27090, AT2G27130, AT2G27140, AT2G27160, AT2G27228, AT2G27229, AT2G27240, AT2G27270, AT2G27285, AT2G27315,
AT2G27320, AT2G27340, AT2G27402, AT2G27420, AT2G27460, AT2G27500, AT2G27680, AT2G27710, AT2G27770, AT2G27775, AT2G27790, AT2G27940, AT2G27950, AT2G28080, AT2G28085, AT2G28120, AT2G28130, AT2G28140, AT2G28150, AT2G28200, AT2G28270, AT2G28310, AT2G28315, AT2G28320, AT2G28410,
AT2G28460, AT2G28510, AT2G28660, AT2G28690, AT2G28755, AT2G28810, AT2G28870, AT2G29010, AT2G29660, AT2G29790, AT2G30020, AT2G30060, AT2G30160, AT2G30220, AT2G30320, AT2G30380, AT2G30450, AT2G30460, AT2G30620, AT2G30660, AT2G30700, AT2G30710, AT2G30890, AT2G30945, AT2G30960,
AT2G31050, AT2G31141, AT2G31215, AT2G31271, AT2G31290, AT2G31490, AT2G31620, AT2G31670, AT2G31820, AT2G31850, AT2G31920, AT2G31930, AT2G31940, AT2G32000, AT2G32020, AT2G32210, AT2G32310, AT2G32320, AT2G32450, AT2G32487, AT2G32520, AT2G32710, AT2G32885, AT2G32970, AT2G33170,
AT2G33180, AT2G33320, AT2G33370, AT2G33400, AT2G33435, AT2G33490, AT2G33510, AT2G34080, AT2G34110, AT2G34140, AT2G34150, AT2G34186, AT2G34190, AT2G34238, AT2G34360, AT2G34510, AT2G34530, AT2G34585, AT2G34655, AT2G34670, AT2G34740, AT2G34890, AT2G34950, AT2G35070, AT2G35155,
AT2G35170, AT2G35360, AT2G35570, AT2G35680, AT2G35738, AT2G35820, AT2G35850, AT2G35880, AT2G36140, AT2G36260, AT2G36320, AT2G36340, AT2G36402, AT2G36430, AT2G36440, AT2G36485, AT2G36520, AT2G36550, AT2G36570, AT2G36670, AT2G36690, AT2G37035, AT2G37050, AT2G37100, AT2G37160,
AT2G37220, AT2G37290, AT2G37435, AT2G37470, AT2G37478, AT2G37480, AT2G37600, AT2G37930, AT2G37950, AT2G37975, AT2G38070, AT2G38090, AT2G38150, AT2G38160, AT2G38260, AT2G38330, AT2G38410, AT2G38510, AT2G38610, AT2G38630, AT2G38680, AT2G38820, AT2G38970, AT2G38995, AT2G39130,
AT2G39240, AT2G39300, AT2G39390, AT2G39420, AT2G39630, AT2G39710, AT2G39725, AT2G39782, AT2G39795, AT2G39851, AT2G39860, AT2G39870, AT2G39950, AT2G39980, AT2G40020, AT2G40050, AT2G40081, AT2G40110, AT2G40120, AT2G40130, AT2G40230, AT2G40233, AT2G40270, AT2G40360, AT2G40390,
AT2G40480, AT2G40520, AT2G40620, AT2G40770, AT2G40910, AT2G40990, AT2G40995, AT2G41130, AT2G41233, AT2G41250, AT2G41330, AT2G41380, AT2G41450, AT2G41480, AT2G41550, AT2G41580, AT2G41710, AT2G41745, AT2G41790, AT2G41800, AT2G41820, AT2G41830, AT2G41890, AT2G41910, AT2G41960,
AT2G41980, AT2G42030, AT2G42040, AT2G42100, AT2G42110, AT2G42300, AT2G42550, AT2G42700, AT2G42835, AT2G42910, AT2G42970, AT2G42990, AT2G43090, AT2G43120, AT2G43141, AT2G43320, AT2G43340, AT2G43500, AT2G43795, AT2G43871, AT2G43880, AT2G43945, AT2G44000, AT2G44130, AT2G44210,
AT2G44360, AT2G44430, AT2G44670, AT2G44760, AT2G44800, AT2G44830, AT2G44930, AT2G44940, AT2G45220, AT2G45340, AT2G45403, AT2G45590, AT2G45630, AT2G45750, AT2G45820, AT2G46100, AT2G46200, AT2G46455, AT2G46580, AT2G46630, AT2G46690, AT2G46890, AT2G46900, AT2G47020, AT2G47250
